# scalp-ear-nipple syndrome

Organism: Rattus norvegicus
Source: Rat Genome Database disease ontology annotations
Evidence codes: ISO sequence orthology; ISS sequence or structural similarity

An ectodermal dysplasia characterized by cutis aplasia of the scalp, breast anomalies that range from hypothelia or athelia to amastia, and minor anomalies of the external ears that has material basis in heterozygous mutation in the KCTD1 gene on chromosome 18q11.2.

Genes annotated directly (1):
- Kctd1 (potassium channel tetramerization domain containing 1): ISO from CTD; ISO from OMIM; ISO from ClinVar PMID:17576681; 1 more

Identifier: DOID:0111550
Synonyms: Finlay-Marks syndrome; hereditary syndrome of lumpy scalp, odd ears and rudimentary nipples; SENS; SEN syndrome
Parent terms: is a autosomal dominant disease; is a hypospadias; is a ectodermal dysplasia; is a Muscle Hypotonia
